# ST6GALNAC5

Organism: Homo sapiens
Source: miEAA, NPInter mature

microRNAs (43):
hsa-miR-1278, hsa-miR-181b-5p, hsa-miR-493-3p, hsa-miR-4304, hsa-miR-4253, hsa-miR-1255a, hsa-miR-4306, hsa-miR-3163, hsa-miR-518b, hsa-miR-647, hsa-miR-3161, hsa-miR-1207-3p, hsa-miR-510-5p, hsa-miR-664a-3p, hsa-miR-552-3p, hsa-miR-1206, hsa-miR-543, hsa-miR-518c-3p, hsa-miR-3128, hsa-miR-518d-3p, hsa-miR-181d-5p, hsa-miR-185-3p, hsa-miR-181c-3p, hsa-miR-1266-5p, hsa-miR-30c-1-3p,
hsa-miR-181a-3p, hsa-miR-24-2-5p, hsa-miR-374a-3p, hsa-miR-1255b-5p, hsa-miR-518f-3p, hsa-miR-30c-2-3p, hsa-miR-4262, hsa-miR-518a-3p, hsa-miR-374b-3p, hsa-miR-513a-3p, hsa-miR-302a-3p, hsa-miR-3192-5p, hsa-miR-1265, hsa-miR-369-3p, hsa-miR-622, hsa-miR-657, hsa-miR-1250-5p, hsa-miR-18a-3p
